# mitotic chromosome centromere condensation

Organism: Schizosaccharomyces pombe
Source: Gene Ontology annotations
Aspect: biological process
Evidence codes: IBA biological aspect of ancestor; IMP mutant phenotype

The cell cycle process in which centromere chromatin structure is compacted prior to and during mitosis.

Genes annotated directly (2):
- csm1 (microtubule-site clamp monopolin complex subunit Csm1/Pcs1): involved in, IMP PMID:21633354; IBA
- mde4 (microtubule-site clamp monopolin complex subunit Mde4): involved in, IMP PMID:21633354

Identifier: GO:1990893
Synonyms: mitotic chromosome condensation at kinetochore
Parent terms: is a mitotic chromosome condensation
